STARD5 (Homo sapiens): relations recorded in MSigDB transcription factor motif sets

STARD5 has its expression controlled by FOXO4; MYOD1; SF1.